Disease: hypertension (part 2 of 2)
Species: Homo sapiens
Database: Rat Genome Database disease ontology annotations
Description: An artery disease characterized by chronic elevated blood pressure in the arteries.
Identifier: DOID:10763
Synonyms: high blood pressure; high blood pressures; HTN; hyperpiesia; vascular hypertensive disorder
Parent terms: is a artery disease
Child terms with annotated genes: hypertension and brachydactyly syndrome (1); malignant hypertension (7); essential hypertension (49); secondary hypertension (87); hypertensive retinopathy (2); pulmonary hypertension (327); Pregnancy-Induced Hypertension (179); Hypertension, Early-Onset, Autosomal Dominant, with Severe Exacerbation in Pregnancy (1); Masked Hypertension (1); Hypertension Resistant to Conventional Therapy (2); Grange Syndrome (1); Diastolic Hypertension, Resistance to (1); Hypomagnesemia, Hypertension, and Hypercholesterolemia, Mitochondrial (1)
Further genes annotated only to more specific terms: 368
Evidence codes: EXP inferred from experiment; HEP high-throughput expression pattern; IAGP association of genotype and phenotype; IDA direct assay; IEA electronic annotation; IEP expression pattern; IMP mutant phenotype; ISO sequence orthology; ISS sequence or structural similarity

Genes annotated directly, continued:
- HTR2B: EXP from CTD PMID:8627522
- HTRA1: IAGP PMID:21682878 | treatment, ISO PMID:27847271
- ICAM1: EXP from CTD PMID:12149661; IEP PMID:18619052
- IER3: EXP from CTD PMID:20713914
- IFIH1: IAGP from ClinVar PMID:25741868
- IGF1: EXP from CTD PMID:19502719; ISO PMID:15996002; ISO PMID:8418983 | severity, IEP PMID:16431135
- IGF1R: ISO PMID:21854769
- IGFBP2: ISO PMID:9396554
- IKBKB: EXP from CTD PMID:27659729 | treatment, ISO PMID:19246475
- IL10: ISO PMID:19398662
- IL17A: IEP PMID:26502942
- IL1B: EXP from CTD PMID:27292124; IEP PMID:15990729; ISO PMID:15894892; 1 more
- IL1RN: ISO PMID:11585563 | susceptibility, IAGP PMID:11840488
- IL6: EXP from CTD PMID:27292124; IDA PMID:19043252; IEP PMID:26502942 | susceptibility, IAGP PMID:12846758
- IL6R: severity, IEP PMID:11778537
- IL6ST: severity, IEP PMID:11778537
- INPPL1: EXP from CTD PMID:15220217; IAGP PMID:15220217
- INS: EXP from CTD PMID:18360027; ISO from CTD PMID:29211853; ISO PMID:9095092
- INVS: IAGP PMID:19177160
- ITGA9: susceptibility, IAGP PMID:20479155
- ITGAV: ISO PMID:16380536
- ITM2B: EXP from CTD PMID:22228705
- JUN: EXP from CTD PMID:24039778; ISO PMID:11358932
- KCNA3: IEP PMID:24524604
- KCNA5: ISO PMID:11358947
- KCNAB1: ISO PMID:11358947
- KCNJ1: EXP from CTD PMID:22228705
- KCNJ11: ISO PMID:15964031
- KCNJ8: ISO PMID:16051697
- KCNMB1: EXP from CTD PMID:17700361; IAGP PMID:16293791; ISO PMID:14551242; 1 more
- KCNN4: IEP PMID:24524604; IEP PMID:26502942 | ameliorates, ISO PMID:25715999
- KCNQ1: ISO PMID:16368876
- KDR: ISO PMID:15838270 | treatment, IAGP PMID:20630084
- KIF6: susceptibility, IAGP PMID:34961832
- KL: ISO PMID:10892340 | treatment, ISO PMID:21051829; ISO PMID:23225045
- KLK1: EXP from CTD PMID:14568997; IDA PMID:17272402; ISO PMID:15809361 | susceptibility, IAGP PMID:15905889
- KLKB1: IEP PMID:12716755
- KNG1: EXP from CTD PMID:7027322
- KRAS: ISO PMID:15864294
- KYNU: ISO PMID:11924719
- LDHA: treatment, ISO PMID:31572179
- LEP: EXP from CTD PMID:12050272; IAGP PMID:19204185; ISO PMID:20059648
- LEPR: EXP from CTD PMID:22949526; IAGP PMID:10999797 | disease progression, ISO PMID:27465994
- LGALS3: treatment, ISO PMID:23117656
- LHB: EXP from CTD PMID:6350720
- LIPE: IAGP PMID:17318300
- LIPG: ISO PMID:15914124
- LOX: IDA PMID:8562290
- LPL: EXP from CTD PMID:22228705; IAGP PMID:16132104
- LRP2: ISO PMID:10919857
- LTF (lactotransferrin): EXP from CTD PMID:24587916
- MAP1LC3A: ISO PMID:23499735
- MAPK8: ISO PMID:15302844
- MAS1 (MAS1 proto-oncogene, G protein-coupled receptor): ISO PMID:21040717
- MC2R (melanocortin 2 receptor): EXP from CTD PMID:11082157
- MDH1 (malate dehydrogenase 1): EXP from CTD PMID:22228705
- MFN2: ISO PMID:25464244 | treatment, ISO PMID:27847271
- MIF: ISO PMID:19799867
- MIR145: IEP PMID:23339529
- MIR214: IEP PMID:30049682 | treatment, ISO PMID:30049682
- MME: treatment, ISO PMID:12011651
- MMP1: IDA PMID:15363819; IEP PMID:19506087
- MMP2: EXP from CTD PMID:18836702; IDA PMID:16840178; ISO PMID:17977875
- MMP7: ISO PMID:19398663 | treatment, ISO PMID:19398663
- MMP9: EXP from CTD PMID:21051829; IDA PMID:16840178; IEP PMID:15363819; 1 more | susceptibility, IAGP PMID:16780738
- MOV10 (Mov10 RNA helicase): susceptibility, IAGP PMID:24338417
- MOXD2P (monooxygenase DBH like 2, pseudogene): ISO from CTD PMID:3814904
- MSX2: ISO PMID:18270471
- MTOR (mechanistic target of rapamycin kinase): EXP from CTD PMID:19289642; ISO PMID:23323219
- MTPN: ISO PMID:12031792; ISO PMID:12419325
- MTR: IAGP PMID:15148588
- MTTP: onset, IAGP PMID:16328015
- MYBPH: ISO PMID:23460292
- MYD88: EXP from CTD PMID:27292124
- MYH7: EXP from CTD PMID:32147540; ISO PMID:9686760
- MYO6: ISO PMID:16107581
- MYOD1: ISO PMID:22076133
- NCF1: EXP from CTD PMID:16331104
- NCF2: ISO PMID:19307699
- NEDD4L: EXP from CTD PMID:18524855
- NFE2L2: EXP from CTD PMID:32165127 | treatment, ISO PMID:23528973; ISO PMID:23775684
- NFKBIA: treatment, ISO PMID:19246475
- NGF: ISO PMID:10797303
- NGFR: ISO PMID:8762194
- NHERF1: ISO PMID:15311100
- NHERF2: EXP from CTD PMID:22228705; ISO PMID:15311100
- NISCH: ISO PMID:12021582
- NOS1: ISO PMID:15775788; ISO PMID:15913838; ISO PMID:16093913; 2 more | treatment, ISO PMID:23201071; ISO PMID:31489946
- NOS2 (nitric oxide synthase 2): EXP from CTD PMID:18605955; ISO PMID:15773227
- NOS3: EXP from CTD PMID:11457755; IAGP PMID:9674630; ISO PMID:11882615; 2 more | treatment, ISO PMID:29084084; ISO PMID:29285068; ISO PMID:31489946
- NOX1: ameliorates, ISO PMID:16246966
- NOX4: EXP from CTD PMID:27659729; ISO PMID:18418428; ISO PMID:26644237
- NPHP3: IAGP PMID:19177160
- NPPA: EXP from CTD PMID:12940879; ISO PMID:20139323; ISS from MouseDO
- NPPB: EXP from CTD PMID:19219041; ISO PMID:11897768 | susceptibility, IAGP PMID:17554401 | treatment, ISO PMID:21403100
- NPPC: IAGP PMID:12452325 | severity, IEP PMID:11775888
- NPR1: EXP from CTD PMID:20881240; ISO PMID:12511524
- NPR3: IAGP PMID:12872042
- NPTN: EXP from CTD PMID:22228705
- NPY: IAGP PMID:11689216; ISO PMID:15699473; ISO PMID:18835922
- NPY1R: ISO PMID:15699473
- NQO1: susceptibility, IAGP PMID:25529925 | treatment, ISO PMID:21502369
- NR2F2 (nuclear receptor subfamily 2 group F member 2): ISO PMID:25687237
- NR3C1: EXP from CTD PMID:18434569; ISO PMID:20659135; ISO PMID:20674672
- NTM: treatment, IAGP PMID:34231218
- NUDT1: ISO PMID:17280880
- OGG1: susceptibility, IAGP PMID:25529925
- OLR1: EXP from CTD PMID:22352330; ISO PMID:9494115
- OPA1: ISO PMID:24388463
- ORAI1: EXP from CTD PMID:19897708
- OXSR1: EXP from CTD PMID:22949526
- OXT: EXP from CTD PMID:18562099; ISO PMID:16157794; ISO PMID:18562099
- OXTR: ISO PMID:16157794
- PAPPA: IEP PMID:12224070
- PDGFB: ISO PMID:8869081
- PDGFRA: ISO PMID:1657776
- PDGFRB: ISO PMID:12047046; ISO PMID:1657776
- PGF: IEP PMID:12808329
- PIK3R1: ISO PMID:18300869; ISO PMID:19015400
- PIN1: ISO PMID:21810655
- PKM (pyruvate kinase M1/2): treatment, ISO PMID:31572179
- PLAT: EXP from CTD PMID:22352330
- PLCD1: ISO PMID:1313006; ISO PMID:17198910
- PLEKHA7: ameliorates, ISO PMID:25136115
- PLG: EXP from CTD PMID:6383834
- PNMT: IAGP PMID:14553966; ISO PMID:20378607
- POMC (proopiomelanocortin): EXP from CTD PMID:10100081
- PON1: IAGP PMID:32034489
- POSTN: ISO PMID:21712488
- PPARA: EXP from CTD PMID:16054168; ISO PMID:19763017 | treatment, ISO PMID:15967866; ISO PMID:31489946
- PPARG: EXP from CTD PMID:15199296; IAGP PMID:12923396; IMP PMID:18316027; 3 more
- PPBP: EXP from CTD PMID:15513305
- PPIA: HEP PMID:32496587
- PRKAR1B (protein kinase cAMP-dependent type I regulatory subunit beta): ISO PMID:11161799
- PRKCA: ISO PMID:15792354
- PRKCB: ISO PMID:15804434
- PRKCD: EXP from CTD PMID:23973649; IEP PMID:10756122; ISO PMID:15792354
- PRKCE (protein kinase C epsilon): ISO PMID:15792354
- PRKG1 (protein kinase cGMP-dependent 1): ISO PMID:14512447
- PRLHR: IAGP PMID:14691196
- PROC: EXP from CTD PMID:22352330
- PTEN: EXP from CTD PMID:15646324
- PTGDR: ISO PMID:31587572
- PTGDS: IEP PMID:11882588
- PTGIS: IAGP PMID:10577996; IAGP PMID:12372404; ISO PMID:18056786 | susceptibility, IAGP PMID:17070428
- PTGR1: ISO PMID:23172924
- PTGS2: EXP from CTD PMID:14757778; ISO PMID:15775781; ISO PMID:16467505
- PTH: EXP from CTD PMID:1930854; IEP PMID:23460043
- PTK2: ISO PMID:12732587; ISO PMID:21068519
- PTK2B: ISO PMID:21068519 | susceptibility, IAGP PMID:18075463
- PTPN1: EXP from CTD PMID:28899902 | treatment, ISO PMID:29562733; ISO PMID:29859467
- PTPRC: ameliorates, ISO PMID:25715999
- PTPRD: treatment, IAGP PMID:26425837
- PTPRJ: ISO PMID:15710778
- PTPRU: susceptibility, ISO PMID:11086029
- QDPR: ISO PMID:19743417
- RAD51: treatment, ISO PMID:24239235
- RAG1 (recombination activating 1): ISO PMID:23364523
- RALBP1: EXP from CTD PMID:23821548
- RAMP2 (receptor activity modifying protein 2): IEP PMID:11600589; ISO PMID:16450076 | susceptibility, IAGP PMID:15797661
- RASGRP3: IAGP PMID:19421330
- RBFOX2 (RNA binding fox-1 homolog 2): ISO PMID:28993448
- RBP4: ameliorates, ISO PMID:21365528; ISO PMID:25911613 | sexual dimorphism, IEP PMID:20798476
- REG3G: EXP from CTD PMID:27798352
- RELA: EXP from CTD PMID:19018797; ISO PMID:16840655
- REN: EXP from CTD PMID:1071603; IAGP PMID:16138564; ISO PMID:16467505; 2 more | treatment, ISO PMID:30127255
- RESP18: ISO PMID:29570433
- RETN: IAGP PMID:12629116
- RFFL: ISO PMID:21357277
- RGS2 (regulator of G protein signaling 2): EXP from CTD PMID:1798635; ISO PMID:14608379; ISO PMID:17986358
- RGS4 (regulator of G protein signaling 4): treatment, ISO PMID:21825230
- RGS5: EXP from CTD PMID:1798635 | treatment, ISO PMID:21825230
- RHOA: ISO PMID:17620967
- RNLS: IAGP PMID:21617193; IAGP PMID:21964580; ISO PMID:21178975
- RNPEP: ISO PMID:3001599; ISO PMID:9660082
- RPS6KB1 (ribosomal protein S6 kinase B1): EXP from CTD PMID:19289642
- S100B: IEP PMID:21130083
- S1PR1: disease progression, ISO PMID:17938382
- SCNN1A: EXP from CTD PMID:11752024 | onset, ISO PMID:23959560
- SCNN1B: EXP from CTD PMID:15174897 | onset, ISO PMID:23959560
- SCNN1G: EXP from CTD PMID:15198480 | onset, ISO PMID:23959560
- SELP: EXP from CTD PMID:15513305
- SERPINA1 (serpin family A member 1): IEP PMID:10353322
- SERPINE1: EXP from CTD PMID:21051829; IEP PMID:8355419; ISO PMID:11907153 | treatment, ISO PMID:16645728
- SERPINE2: ISO PMID:12524238
- SERPINF2: IEP PMID:9361364
- SGK1: susceptibility, IAGP PMID:16221215
- SH2B3: ISO PMID:25776069
- SIRT6: exacerbates, ISO PMID:30894089
- SLC12A2: EXP from CTD PMID:17259435; ISO PMID:15020309; ISO PMID:21814290
- SLC12A3: EXP from CTD PMID:18480177
- SLC26A4: ISO PMID:17120771
- SLC2A1: ISO PMID:12771048
- SLC2A3: ISO PMID:7598707
- SLC4A4: ISO PMID:15340004
- SLC5A2: ISO PMID:14506074
- SLC6A18: EXP from CTD PMID:15121838
- SLC6A19: ISO PMID:17264310
- SLC6A2: EXP from CTD PMID:22533655; IAGP PMID:17124432
- SLC6A3: ISO PMID:9074541
- SLC8A1: IAGP PMID:15785003; IAGP PMID:15824464; ISO PMID:16343576
- SLC9A3: ISO PMID:12372791
- SOD1: EXP from CTD PMID:25101153; IEP PMID:17198913; ISO PMID:16716903; 2 more | treatment, IMP PMID:16716903; ISO PMID:31572179
- SOD2: EXP from CTD PMID:11834524; IDA PMID:16716903; ISO PMID:16716903
- SOD3: EXP from CTD PMID:16864745; ISO PMID:12600899; ISO PMID:16864745
- SQSTM1: ISO PMID:23499735
- SRC: ISO PMID:16157790
- SRF (serum response factor): ISO PMID:16822834
- SST: ISO PMID:17928643
- STIM1: EXP from CTD PMID:19897708
- STK11: EXP from CTD PMID:19289642
- STK39: EXP from CTD PMID:22949526
- STS (steroid sulfatase): ISO PMID:8539776
- TAC3: ISO PMID:2478257
- TACR1: EXP from CTD PMID:21294877
- TACR3: ISO PMID:2471579
- TBXAS1: ISO PMID:16192456; ISO PMID:9370383
- TF: IEP PMID:14974364
- TGFB1: EXP from CTD PMID:11682445; IEP PMID:26502942; IEA from GAD PMID:15118671; 4 more
- TGM2 (transglutaminase 2): EXP from CTD PMID:17898543
- TH: EXP from CTD PMID:27659729; ISO PMID:16650497 | susceptibility, IAGP PMID:16636198
- THBD: IEP PMID:16095049; IEP PMID:17401180; ISO PMID:12611420 | treatment, ISO PMID:14737039
- TIMP1: EXP from CTD PMID:21051829; IEP PMID:19506087; ISO PMID:17977875
- TJP2: ISO PMID:17234953
- TLR3: EXP from CTD PMID:35247710
- TLR4: EXP from CTD PMID:27292124
- TNF: EXP from CTD PMID:18605955; IAGP PMID:16202847; ISO PMID:9590569 | ameliorates, ISO PMID:25715999 | treatment, ISO PMID:16415373
- TNFRSF11B: severity, IEP PMID:22050177
- TP53: EXP from CTD PMID:22228705
- TPH2: ISO PMID:36169206
- TPM1: EXP from CTD PMID:22228705
- TRH: EXP from CTD PMID:6350720; ISO PMID:17227965
- TRHR: IAGP PMID:11566956
- TRPC3: EXP from CTD PMID:17351372
- TRPC5: EXP from CTD PMID:17351372
- UCN (urocortin): EXP from CTD PMID:20237592; IEP PMID:16915033
- UCN2 (urocortin 2): IDA PMID:19204182
- UCP1: IAGP PMID:17635070
- UCP2 (uncoupling protein 2): EXP from CTD PMID:16685210; IAGP PMID:15106800 | treatment, ISO PMID:20404217
- UCP3: ISO PMID:10994754
- UGCG: treatment, ISO PMID:23528973
- UMOD: EXP from CTD PMID:22228705
- UTS2: EXP from CTD PMID:16160878; IEP PMID:15201550
- UTS2R: ISO PMID:14621188
- VAV3: EXP from CTD PMID:21115475
- VCAM1: EXP from CTD PMID:11834524; IEP PMID:20569722; ISO PMID:19080338 | disease progression, ISO PMID:17938382
- VDR: EXP from CTD PMID:11335187
- VEGFA: IEP PMID:16164572 | treatment, IMP PMID:20630084
- VHL: IAGP PMID:12500216
- VWF: EXP from CTD PMID:12149661 | treatment, ISO PMID:14737039
- WNK1: EXP from CTD PMID:22949526; IAGP PMID:16301342
- WNK4: EXP from CTD PMID:22949526; IAGP PMID:15110905
- XDH: IAGP PMID:18712049; ISO PMID:12826072 | treatment, IMP PMID:18728266; ISO PMID:23746952
- XRCC1: susceptibility, IAGP PMID:25529925
- XRCC3: susceptibility, IAGP PMID:25529925
- YWHAZ (tyrosine 3-monooxygenase/tryptophan 5-monooxygenase activation protein zeta): treatment, ISO PMID:22984478

Shown not to apply (22):
- ALAD : no association, IAGP PMID:11335187
- GNB3 : no association, IAGP PMID:16908025
- NOS3 : no association, IAGP PMID:10981549
- LTA (lymphotoxin alpha): no association, IAGP PMID:15533732
- ADORA1 : no association, IAGP PMID:15257174
- FMO3 : no association, IAGP PMID:16324215
- ADD2 : no association, IAGP PMID:16497648
- ADRB2 : no association, IAGP PMID:17221209
- SGK1 : no association, IAGP PMID:15304560
- TGFB3 (transforming growth factor beta 3): no association, IAGP PMID:15924806
- PNMT : no association, IAGP PMID:17645789
- CCL28 : no association, ISO PMID:16840655
- KLK1 : no association, IAGP PMID:15167446
- ADRA2A : no association, IAGP PMID:16636200
- ADORA2A : no association, IAGP PMID:15257174
- AGTR1 : no association, IAGP PMID:9456365
- WNK4 : no association, ISO PMID:12642508
- AGT : no association, IAGP PMID:16514903
- CLCNKB : no association, IAGP PMID:16003175
- ALDH2 : no association, IAGP PMID:12484509
- CHGA : no association, IAGP PMID:20113265
- HTR2A : no association, IAGP PMID:15659047
